formaldehyde metabolic process (GO:0046292)
Mus musculus, miEAA, GO Annotations indirect mature

microRNAs (6):
- mmu-miR-181a-5p
- mmu-miR-19b-3p
- mmu-miR-301b-3p
- mmu-miR-34b-5p
- mmu-miR-362-5p
- mmu-miR-9-5p
